GO0071294 cellular response to zinc ion
Homo sapiens, miEAA, miRWalk GO mature

microRNAs (5):
- hsa-miR-125b-5p
- hsa-miR-192-5p
- hsa-miR-215-5p
- hsa-miR-26b-5p
- hsa-miR-503-5p
